Distal Renal Tubular Acidosis 1
Homo sapiens, Rat Genome Database disease ontology annotations

Identifier: DOID:9004970
Synonyms: autosomal dominant distal renal tubular acidosis; autosomal dominant renal tubular acidosis; classic distal renal tubular acidosis; classic type RTA; distal renal tubular acidosis, dominant; distal type RTA, autosomal dominant
Parent terms: is a Distal Renal Tubular Acidosis
Evidence codes: IAGP association of genotype and phenotype

Genes annotated directly (1):
- SLC4A1 (solute carrier family 4 member 1 (Diego blood group)): IAGP from ClinVar; IAGP from OMIM; IAGP from ClinVar PMID:10745622; 10 more
